Organism: Homo sapiens
Source: miEAA, Cellular miRNAome Highly expressed mature

microRNAs (13):
hsa-miR-143-3p hsa-miR-21-5p hsa-miR-22-3p hsa-miR-127-3p hsa-miR-10b-5p hsa-miR-100-5p hsa-let-7a-5p hsa-let-7f-5p hsa-miR-222-3p hsa-let-7i-5p hsa-miR-26a-5p hsa-miR-199a-3p hsa-miR-27a-3p

microRNA set: Highly expressed in Fibroblast
